mmu-miR-491-5p
Mus musculus, RegNetwork

Targets (266):
1700123O20Rik 4833439L19Rik 4933409K07Rik 5430402E10Rik 9030619P08Rik Ablim2 Ache Adamts16 Adgrl1 Agap1 Agpat1 Ahsa1 AI837181 Amd1 Amd2 Amtn Anks3 Apbb1 Aph1a Arf5 Asgr1 Ass1 Atp2a1 Atxn7l3 Azin1
B3gat3 B4galt5 Bahcc1 BC024479 BC057079 Bcl2l1 Bean1 Blmh Brd2 C2cd2l Cabp4 Calu Camk1d Carmil3 Ccdc192 Ccl12 Cd247 Cd82 Cdk4 Cept1 Chd3 Chd4 Chl1 Cic Cnih1
Cnot12 Col15a1 Col26a1 Cplx2 Csdc2 Csrp1 Cxcl17 D430041D05Rik D730002M21Rik Dexi Dlgap2 Dlx6 Dmwd Dnajb5 Dnttip1 Dok4 Dpp9 Dpy30 Drc5 Dyrk1b Ece2 Elavl3 Elavl4 Eln Epb41l1
Fancd2os Fkbp8 Fli1 Fosl1 Foxc2 G6pc3 Gadd45a Galnt5 Gdap2 Gipc1 Gm5431 Gm5627 Gng11 Gpd1 Gpr101 Gria1 H13 Hamp Hand2 Hip1 Hivep3 Hspd1 Ier5 Ifnar2 Ikzf4
Inhbe Ino80d Inppl1 Ints15 Iqgap3 Itpka Josd1 Kat7 Kcmf1 Kcnc1 Kcnc3 Kcnh3 Kcnk3 Kcnn3 Kdm5b Khdrbs1 Kit Klc4 Klf2 Kpnb1 Ky Lad1 Liph Lman2 Lrch4
Lrfn2 Lrp10 Lta Luzp1 Lyst Magix Map1a Map3k9 Marcks Maz Med12 Miga1 Mink1 Mll2 Mn1 Mocs1 Mospd3 Mrps2 Msn Mt2 Mthfd2 Mtmr3 Myt1l Nckap5l Necab1
Nfib Nfkbid Nfx1 Nipal2 Nol4l Nos1 Npas4 Nr1h4 Nr2f2 Ntf3 Nxf2 Oas1d Oas1h Onecut2 Otop3 Pacrg Padi2 Patz1 Pcbp2 Pde1b Pde6h Pdgfra Pgbd5 Phf23 Pi4kb
Pilrb2 Pitpnm2 Pkdrej Pklr Plaur Plk2 Plppr4 Pmf1 Poln Ppp1r9b Ppt2 Prep Prrc2b Prrg3 Pum1 Rab12 Rabif Rasl10b Rc3h2 Reg3g Rfx2 Rfxank Ripor1 Rpl29 Rras
Rsbn1 Rtca Rtp1 Ruvbl1 Scaf1 Scarf2 Sec31a Seh1l Selenoi Sertad2 Setdb1 Sh2b1 Shisa7 Shisal1 Slc30a5 Slc36a1 Slc50a1 Smarcd1 Snx17 Snx22 Soat2 Sort1 Sp6 Sprr2a1 Stx1a
Stx5a Stxbp1 Szrd1 Tcf7 Tex261 Tex56 Tln1 Tmem176b Tmem237 Tmem35a Tmem62 Tmem98 Tnrc6b Top3b Trim33 Trpc5 Trpm4 Tsga10 Ttn Ube2m Ube2v1 Ubl7 Vamp2 Vps25 Vwa1
Wbp1 Xpo7 Ybx2 Ydjc Zbtb34 Zbtb4 Zbtb7b Zc3h10 Zc3h7b Zcchc12 Zdhhc6 Zer1 Zfp644 Zfp827 Zic3 Zswim8
